# Viral_Seo05_58genes

Organism: Homo sapiens
Source: GeneSigDB
Tissue: Viral
Study organism: Human
Platform: RT-PCR
Source paper: PMID 15721403, Table11

Table 1. Summary of gene expression changes in cervical cancer; differentially up- or down-regulated putative cervical cancer-related genes were shown a The potentially significant genes of unknown function were shown in bold type; new putative cervical cancer-related genes because of no matches between gene and any other known functions in the GO database

Genes (53):
- CTDSP2 (CTD small phosphatase 2)
- RPLP0 (ribosomal protein lateral stalk subunit P0)
- CANX (calnexin)
- USP47 (ubiquitin specific peptidase 47)
- PGK1 (phosphoglycerate kinase 1)
- NCOA1 (nuclear receptor coactivator 1)
- SERPINB13 (serpin family B member 13)
- CD2AP (CD2 associated protein)
- SLAMF7 (SLAM family member 7)
- IGLJ3 (immunoglobulin lambda joining 3)
- NKTR (natural killer cell triggering receptor)
- TMEM14B (transmembrane protein 14B)
- WDFY2 (WD repeat and FYVE domain containing 2)
- RBMS1 (RNA binding motif single stranded interacting protein 1)
- DIS3L (DIS3 like exosome 3'-5' exoribonuclease)
- DSP (desmoplakin)
- TCP1 (t-complex 1)
- CRYZL1 (crystallin zeta like 1)
- HECTD1 (HECT domain E3 ubiquitin protein ligase 1)
- SLC2A1 (solute carrier family 2 member 1)
- GREM1 (gremlin 1, DAN family BMP antagonist)
- ZNF713 (zinc finger protein 713)
- ANKRD13C (ankyrin repeat domain 13C)
- CRABP2 (cellular retinoic acid binding protein 2)
- PIK3IP1 (phosphoinositide-3-kinase interacting protein 1)
- LAMA2 (laminin subunit alpha 2)
- KRT15 (keratin 15)
- OXA1L (OXA1L mitochondrial inner membrane insertase)
- TSPAN3 (tetraspanin 3)
- DNAJC9 (DnaJ heat shock protein family (Hsp40) member C9)
- MPG (N-methylpurine DNA glycosylase)
- DDX18 (DEAD-box helicase 18)
- API5 (apoptosis inhibitor 5)
- SMC2 (structural maintenance of chromosomes 2)
- APPL1 (adaptor protein, phosphotyrosine interacting with PH domain and leucine zipper 1)
- RPS25 (ribosomal protein S25)
- RUNX1T1 (RUNX1 partner transcriptional co-repressor 1)
- UFD1 (ubiquitin recognition factor in ER associated degradation 1)
- AUH (AU RNA binding methylglutaconyl-CoA hydratase)
- CLPTM1L (CLPTM1 like)
- STK38 (serine/threonine kinase 38)
- PSMB1 (proteasome 20S subunit beta 1)
- CDC37L1 (cell division cycle 37 like 1, HSP90 cochaperone)
- PPP1R12B (protein phosphatase 1 regulatory subunit 12B)
- PDE8A (phosphodiesterase 8A)
- ERCC5 (ERCC excision repair 5, endonuclease)
- EIF2AK3 (eukaryotic translation initiation factor 2 alpha kinase 3)
- UGCG (UDP-glucose ceramide glucosyltransferase)
- SON (SON DNA and RNA binding protein)
- SOCS5 (suppressor of cytokine signaling 5)
- PDS5B (PDS5 cohesin associated factor B)
- PMEPA1 (prostate transmembrane protein, androgen induced 1)
- HNRNPA2B1 (heterogeneous nuclear ribonucleoprotein A2/B1)
